GOMF_SUPEROXIDE_GENERATING_NAD_P_H_OXIDASE_ACTIVITY
Mus musculus, MSigDB 2026.2.Mm, GO molecular function

superoxide-generating NAD(P)H oxidase activity

Exact source: GO:0016175

Members (10):
- Nos3 (nitric oxide synthase 3, endothelial cell)
- Ncf1 (neutrophil cytosolic factor 1)
- Duox2 (dual oxidase 2)
- Ncf2 (neutrophil cytosolic factor 2)
- Nox4 (NADPH oxidase 4)
- Nox1 (NADPH oxidase 1)
- Cybb (cytochrome b-245, beta polypeptide)
- Nox3 (NADPH oxidase 3)
- Cyba (cytochrome b-245, alpha polypeptide)
- Duox1 (dual oxidase 1)
